Organism: Mus musculus
Source: Gene Ontology annotations
Aspect: molecular function
Evidence codes: IBA biological aspect of ancestor; IEA electronic annotation; ISO sequence orthology; ISS sequence or structural similarity

Genes annotated directly (2):
- Uggt2: enables, IEA; IBA; ISO
- Uggt1: enables, IEA; ISS; IBA; ISO

GO term: UDP-glucose:glycoprotein glucosyltransferase activity
Catalysis of the addition of UDP-glucose on to asparagine-linked (N-linked) oligosaccharides of the form Man7-9GlcNAc2 on incorrectly folded glycoproteins.
Identifier: GO:0003980
Synonyms: UGGT activity
Parent terms: is a UDP-glucosyltransferase activity
